Organism: Homo sapiens
Source: Harmonizome dataset GeneSigDB Published Gene Signatures
Set type: PubMedID
Association: gene-PubMedID associations by PubMedID of publication reporting gene signature
Measurement: association by data aggregation

Genes (54):
- AK4 (adenylate kinase 4)
- ANTXR2 (ANTXR cell adhesion molecule 2)
- APLP2 (amyloid beta precursor like protein 2)
- ASS1 (argininosuccinate synthase 1)
- B3GNT5 (UDP-GlcNAc:betaGal beta-1,3-N-acetylglucosaminyltransferase 5)
- CD9 (CD9 molecule)
- CDH5 (cadherin 5)
- COL1A2 (collagen type I alpha 2 chain)
- COL4A1 (collagen type IV alpha 1 chain)
- COL4A2 (collagen type IV alpha 2 chain)
- COL6A3 (collagen type VI alpha 3 chain)
- CXXC5 (CXXC finger protein 5)
- CYBRD1 (cytochrome b reductase 1)
- ECSCR (endothelial cell surface expressed chemotaxis and apoptosis regulator)
- EDN1 (endothelin 1)
- EMCN (endomucin)
- ENPP2 (ectonucleotide pyrophosphatase/phosphodiesterase 2)
- EPS8 (EGFR pathway substrate 8, signaling adaptor)
- FHL1 (four and a half LIM domains 1)
- FLNB (filamin B)
- FST (follistatin)
- GREM1 (gremlin 1, DAN family BMP antagonist)
- HHIP (hedgehog interacting protein)
- ICAM2 (intercellular adhesion molecule 2)
- IGFBP2 (insulin like growth factor binding protein 2)
- IGFBP3 (insulin like growth factor binding protein 3)
- KCTD20 (potassium channel tetramerization domain containing 20)
- LAPTM4B (lysosomal protein transmembrane 4 beta)
- LXN (latexin)
- MALL (mal, T cell differentiation protein like)
- MCAM (melanoma cell adhesion molecule)
- MYL9 (myosin light chain 9)
- MYOCD (myocardin)
- PAPPA (pappalysin 1)
- PCDH10 (protocadherin 10)
- PDE1A (phosphodiesterase 1A)
- PECAM1 (platelet and endothelial cell adhesion molecule 1)
- PGM2L1 (phosphoglucomutase 2 like 1)
- PPP1R14A (protein phosphatase 1 regulatory inhibitor subunit 14A)
- PRPS1 (phosphoribosyl pyrophosphate synthetase 1)
- PRXL2A (peroxiredoxin like 2A)
- RAC2 (Rac family small GTPase 2)
- RHOJ (ras homolog family member J)
- RNASE1 (ribonuclease A family member 1, pancreatic)
- STAB1 (stabilin 1)
- STAT1 (signal transducer and activator of transcription 1)
- STC1 (stanniocalcin 1)
- STC2 (stanniocalcin 2)
- SUCNR1 (succinate receptor 1)
- SULF1 (sulfatase 1)
- TGFBI (transforming growth factor beta induced)
- TIE1 (tyrosine kinase with immunoglobulin like and EGF like domains 1)
- TM6SF1 (transmembrane 6 superfamily member 1)
- TMEM97 (transmembrane protein 97)

Gene list: 16373696-Table2
Study: PMID:16373696
Link: http://genesigdb.org/genesigdb/signaturedetail.jsp?signatureId=16373696-Table2
